Organism: Homo sapiens
Source: Harmonizome dataset HPO Gene-Disease Associations
Set type: phenotype
Association: gene-phenotype associations by mapping disease genes to disease phenotypes
Measurement: association by data aggregation

Genes (28):
WNT7A, SEMA3E, SHOX, IHH, RPL26, LMBR1, PIGT, DHODH, FGFR3, JAG1, SALL4, LRP4, CHD7, CHST3, ZBTB16, TBX3, ESCO2, B2M, FGFR2, GDF5, FGF10, RECQL4, FLNB, SCARF2, RBM8A,
BMPR1B, DYNC2H1, COL2A1

Gene set: aplasia/hypoplasia of the ulna
Absence or underdevelopment of the ulna. (Human Phenotype Ontology, HP_0006495)
Link: http://compbio.charite.de/hpoweb/showterm?id=HP:0006495
